Gene set: Salivary Gland Neoplasms
Species: Homo sapiens
Database: Enrichr library DisGeNET
Set type: genes associated with a disease
Resource: https://www.disgenet.org

Genes (81):
GINS2 CTNNB1 BRAF UVRAG MIER2 NETO2 ESPL1 CDH1 ST3GAL4 STAT3 TOP2A RPE65 MUC6 IGFBP2 HOMER3 ATF1 KRT20 WNT5B PCSK1N MUC5AC EFHD1 GAS2 KRT7 DTL SPEN
AKT1 SERPINF1 MDM2 SOX11 PPARG EWSR1 LIAT1 IRX4 TP63 ISYNA1 WIF1 ZIM2 AQP1 PTEN STAG3L1 JAG1 VCAN ENG ASPM SON PDZK1 GAS6 FANCA HGF CKAP4
CD6 IGF2 BCL2 CCND1 MLC1 MARK2 PLAG1 ALCAM NTRK3 ERBB2 DAPK1 SLC24A3 PTGS2 ETV6 MARCKS MYB PRKD1 FAT1 ITGB4 SOX4 MFN2 GUCY1A1 BAX RASSF1 TP53
RBFOX2 KRT15 EN1 KRT5 BCL11A PYGB
